Gene set: frizzled binding (GO:0005109)
Species: Caenorhabditis elegans
Database: WormEnrichr library Coexpression Predicted GO Molecular Function 2018
Set type: genes predicted for the term from their co-expression with genes already linked to it

Genes (155):
dlg-1, ceh-44, sym-2, snf-1, zfp-1, cwn-1, efn-4, syd-2, lgl-1, atf-6, egl-46, dkf-1, rrc-1, abch-1, osm-5, slo-1, pha-4, cbp-1, aptf-1, unc-129, myrf-2, hlh-6, hst-3.2, twk-31, vab-1,
mec-8, syd-1, mig-15, ebax-1, elt-6, stn-1, cest-16, hbl-1, asd-2, unc-73, lgc-20, daf-3, rpm-1, mbk-2, ceh-48, atgp-1, sad-1, wdr-60, ric-19, ugt-50, cst-1, hmp-1, che-3, src-1, W05H12.2,
W03F9.4, unc-115, ceh-31, lgc-27, dep-1, mig-10, bus-17, syg-2, mig-1, F47G4.4, pros-1, efn-2, sem-4, rga-2, pha-2, let-526, alg-1, ark-1, gldi-4, aat-3, C17H11.6, jmjd-3.1, alr-1, twf-2, scpl-3,
klp-11, ttx-1, Y105E8B.9, atf-8, ttyh-1, sup-12, Y67D8C.9, snx-27, inx-3, nsy-4, rga-9, mps-2, R09E10.5, nab-1, set-16, jkk-1, hlh-15, xbx-1, tmc-2, lin-17, goa-1, marc-4, unc-86, T05A7.11, magi-1,
eat-16, rgs-1, lrk-1, dma-1, egl-38, unc-3, ceh-34, mig-17, abl-1, aqp-2, exc-7, chd-3, eya-1, B0198.3, ceh-22, let-19, wts-1, inx-10, grdn-1, vab-15, egl-30, madd-2, rhgf-2, unc-5, gap-2,
cam-1, ptp-3, sfrp-1, ift-74, dyf-18, daf-19, twk-11, rabr-1, klc-2, sor-1, kap-1, atf-2, inx-5, mel-11, inx-7, cfz-2, syd-9, osg-1, nhr-43, ldb-1, F14B4.1, strm-1, ces-1, dpy-27, mapk-15,
inx-12, ift-81, ceh-20, pac-1, vps-25
